# centromere clustering

Organism: Schizosaccharomyces pombe
Source: Gene Ontology annotations
Aspect: biological process
Evidence codes: IMP mutant phenotype

The process by which centromeres/kinetochores become localized to clusters.

Genes annotated directly (2):
- nsk1 (Clp1-interacting, microtubule plus-end binding Nsk1): involved in, IMP (happens during mitotic anaphase B) PMID:21965289
- dis2 (type 1 serine/threonine-protein phosphatase catalytic subunit Dis2): involved in, IMP (happens during mitotic anaphase B) PMID:21965289

Further genes annotated to more specific terms (17):
- slx8 (SUMO-targeted ubiquitin-protein ligase E3 Slx8)
- alp7 (kinetochore-associated protein Alp7)
- dis1 (TOG/XMAP215 microtubule plus end tracking polymerase Dis1)
- spc25 (Ndc80 complex subunit Spc25)
- ndc80 (protein Ndc80)
- csi1 (protein Csi1)
- plo1 (Polo kinase Plo1)
- lem2 (LEM domain nuclear inner membrane protein Heh1/Lem2)
- bqt4 (integral nuclear inner membrane protein Bqt4)
- nuf2 (protein Nuf2)
- alp14 (microtubule polymerase alp14)
- klp2 (kinesin-14 family minus-end directed microtubule motor Klp2)
- spc24 (protein Spc24)
- mto1 (gamma tubulin complex linker Mto1)
- pli1 (SUMO E3 ligase Pli1)
- cdc2 (cyclin-dependent protein kinase Cdk1/Cdc2)
- sad1 (protein Sad1)

Identifier: GO:0098653
Synonyms: kinetochore clustering
Parent terms: is a chromosome localization; is a centromere localization
Child terms with annotated genes: centromere clustering at the mitotic interphase nuclear envelope (7); meiotic centromere clustering (10)
